L-homocysteine catabolic process
Canis lupus familiaris, Gene Ontology annotations

The chemical reactions and pathways resulting in the breakdown of L-homocysteine, the amino acid alpha-amino-gamma-mercaptobutanoic acid.

Identifier: GO:0043418
Synonyms: homocysteine breakdown; homocysteine catabolism; homocysteine degradation
Parent terms: is a sulfur amino acid catabolic process; is a amino acid catabolic process; is a homocysteine metabolic process; is a non-proteinogenic amino acid catabolic process
Aspect: biological process
Evidence codes: IBA biological aspect of ancestor; IEA electronic annotation

Genes annotated directly (3):
- CBS (cystathionine beta-synthase): involved in, IEA
- BLMH (bleomycin hydrolase): involved in, IBA; IEA
- MTRR (5-methyltetrahydrofolate-homocysteine methyltransferase reductase): involved in, IEA
